Organism: Rattus norvegicus
Source: miEAA, miRWalk Pathways mature

microRNAs (6):
- rno-let-7a-5p
- rno-miR-16-5p
- rno-miR-15b-5p
- rno-miR-18a-5p
- rno-miR-1-3p
- rno-miR-24-3p

microRNA set: P00046 Oxidative stress response
